Disease: amyotrophic lateral sclerosis type 5
Species: Homo sapiens
Database: GenCC gene-disease validity submissions
Identifier: MONDO:0011196

Genes (1):
- SPG11 (SPG11 vesicle trafficking associated, spatacsin): strong (autosomal recessive, Genomics England PanelApp); strong (autosomal recessive, Labcorp Genetics (formerly Invitae)) PMID:20110243 PMID:22154821
